thioredoxin peroxidase activity
Xenopus tropicalis, Gene Ontology annotations

Catalysis of the reaction: [thioredoxin]-dithiol + H2O2 = [thioredoxin]-disulfide + H2O.

Identifier: GO:0008379
Synonyms: thiol peroxidase activity; TPx activity; TrxPx activity
Parent terms: is a thioredoxin-dependent peroxiredoxin activity
Aspect: molecular function
Evidence codes: IBA biological aspect of ancestor; IEA electronic annotation

Genes annotated directly (1):
- prdx5 (peroxiredoxin 5): enables, IEA; IBA

Genes annotated directly: enables, IBA (4):
prdx1, prdx2, prdx3, prdx4
